Organism: Mus musculus
Source: Gene Ontology annotations
Aspect: molecular function
Evidence codes: IBA biological aspect of ancestor; IDA direct assay; IEA electronic annotation; ISO sequence orthology

Genes annotated directly (4):
- Galr2 (galanin receptor 2): enables, ISO; IEA
- Gpr171 (G protein-coupled receptor 171): enables, IDA PMID:24043826
- Grpr (gastrin releasing peptide receptor): enables, ISO; IEA
- Galr1 (galanin receptor 1): enables, ISO; IEA

Genes annotated directly: enables, IBA (14):
- Cmklr2 (chemerin chemokine-like receptor 2)
- Gpr149 (G protein-coupled receptor 149)
- Mchr1 (melanin-concentrating hormone receptor 1)
- Npbwr1 (neuropeptides B/W receptor 1)
- Oprd1 (opioid receptor, delta 1)
- Oprk1 (opioid receptor, kappa 1)
- Oprl1 (opioid receptor-like 1)
- Oprm1 (opioid receptor, mu 1)
- Ptgdr2 (prostaglandin D2 receptor 2)
- Sstr1 (somatostatin receptor 1)
- Sstr2 (somatostatin receptor 2)
- Sstr3 (somatostatin receptor 3)
- Sstr4 (somatostatin receptor 4)
- Sstr5 (somatostatin receptor 5)

Genes annotated directly: enables, ISO (15):
- Adcyap1r1 (adenylate cyclase activating polypeptide 1 receptor 1)
- Kiss1r (KISS1 receptor)
- Mrgpra2a (MAS-related GPR, member A2A)
- Mrgpra3 (MAS-related GPR, member A3)
- Mrgpra4 (MAS-related GPR, member A4)
- Mrgpra5 (MAS-related GPR, member A5)
- Mrgpra8 (MAS-related GPR, member A8)
- Mrgpra9 (MAS-related GPR, member A9)
- Mrgprb1 (MAS-related GPR, member B1)
- Mrgprb2 (MAS-related GPR, member B2)
- Mrgprb3 (MAS-related GPR, member B3)
- Mrgprb4 (MAS-related GPR, member B4)
- Mrgprb5 (MAS-related GPR, member B5)
- Mrgprb8 (MAS-related GPR, member B8)
- Mrgprx2 (MAS-related GPR, member X2)

Genes annotated directly: enables, IEA; ISO (4):
- Mc3r (melanocortin 3 receptor)
- Mc4r (melanocortin 4 receptor)
- Sorl1 (sortilin-related receptor, LDLR class A repeats-containing)
- Gpr37 (G protein-coupled receptor 37)

Further genes annotated to more specific terms (2):
Nmur1, Nmur2

GO term: neuropeptide binding
Interacting selectively and non-covalently and stoichiometrically with neuropeptides, peptides with direct synaptic effects (peptide neurotransmitters) or indirect modulatory effects on the nervous system (peptide neuromodulators).
Identifier: GO:0042923
Parent terms: is a peptide binding
Child terms with annotated genes: neuromedin U binding (2)
